Organism: Homo sapiens
Source: Harmonizome
Statements describing functions of genes distilled from biomedical publications

ITGB2, LRP1 (beta2integrindependent)
HIGD1A, OPA1 (higd1a; HIG1 hypoxia inducible domain family, member 1A.  (NCBI Entrez Gene Database, 25994))
IFNG, TLR2, TLR4 (chcv)
BRCA1, BRCA2 (c6589dela)
ITGA6, ITGB4, LAMA3, LAMB3, LAMC2 (ln5alpha6beta4)
CXCR4, EGFR, MAPK1, MAPK3, NPM1 (iec6)
DDB1, DDB2 (ddb1ddb22)
EGFR, FRK (rakfrk)
ACE, CCL2, LCN2, PON1, TNF (hemodialyzed)
ERP27, PDIA3 (erp27; endoplasmic reticulum protein 27. ERP27 is a noncatalytic member of the protein disulfide isomerase (PDI; see MIM 608012) family of endoplasmic reticulum (ER) proteins (Alanen et al., 2006 [PubMed 16940051]).[supplied by OMIM, Mar 2008] (NCBI Entrez Gene Database, 121506))
CDK5R1, GSK3B (rs334558)
ACP1, FUT2, HBA2 (husband)
ABCA1, AOX1, IL2, MOCOS (aox1; aldehyde oxidase 1. Aldehyde oxidase produces hydrogen peroxide and, under certain conditions, can catalyze the formation of superoxide. Aldehyde oxidase is a candidate gene for amyotrophic lateral sclerosis. [provided by RefSeq, Jul 2008] (NCBI Entrez Gene Database, 316))
ATF7IP, DMRT1, KLK2, SP110, TERT (atf7ip; activating transcription factor 7 interacting protein. ATF7IP is a multifunctional nuclear protein that associates with heterochromatin. It can act as a transcriptional coactivator or corepressor depending upon its binding partners (summary by Liu et al., 2009 [PubMed 19106100]).[supplied by OMIM, Nov 2010] (NCBI Entrez Gene Database, 55729))
CFTR, ITGB1 (cftrsilenced)
MTHFR, RHD (c674t)
CCL22, CREB1, TRIM23 (ul144mediated)
MMP9, NR4A1 (aacytidine)
FN1, IL1A (fnderivatives)
EXOC2, RALB, TBK1 (ralgtpases)
PKP4, RAB11A (rab11adependent)
POU2F1, POU4F3, SOX2 (pouhd)
EZR, KIT, NF2 (immunoactivities)
ITGB1, MMP2, TNF, VCAM1 (vcam1vla4)
FMR1, NFYB (cbfa)
MMP14, MMP2, TIMP2 (t3n02m0)
PATZ1, STAT3 (gliogenic)
MPO, SOD2 (ala16valsod2)
IL4, IRS2 (insulinglucosedependent)
FCGR3B, ITGAL, ITGAM, SLC44A2 (hna5b)

Collection: GeneRIF Biological Term Annotations
